Organism: Rattus norvegicus
Source: Gene Ontology annotations
Aspect: biological process
Evidence codes: IBA biological aspect of ancestor; IEA electronic annotation; ISO sequence orthology; ISS sequence or structural similarity

Genes annotated directly (8):
- Gpr108 (G protein-coupled receptor 108): acts upstream of or within, ISO
- Ifih1 (interferon induced with helicase C domain 1): acts upstream of or within, ISO
- Ifitm3 (interferon induced transmembrane protein 3): acts upstream of or within, ISO | involved in, IBA
- Oas2 (2'-5' oligoadenylate synthetase 2): involved in, ISS; IBA; ISO
- Stat1 (signal transducer and activator of transcription 1): involved in, IBA; IEA; ISO
- Stat4 (signal transducer and activator of transcription 4): involved in, IBA; IEA; ISO
- Trex1 (three prime repair exonuclease 1): acts upstream of or within, ISO
- Trim65 (tripartite motif-containing 65): acts upstream of or within, ISO | involved in, IEA

Genes annotated directly: involved in, IBA; ISO (5):
- Ifna1 (interferon, alpha 1)
- Ifnar1 (interferon alpha and beta receptor subunit 1)
- Ifnar2 (interferon alpha and beta receptor subunit 2)
- Ifnb1 (interferon beta 1)
- Oas1a (2'-5' oligoadenylate synthetase 1A)

Genes annotated directly: involved in, IBA (15):
- Ifitm1 (interferon induced transmembrane protein 1)
- Ifna4 (interferon, alpha 4)
- Ifna4l1 (interferon, alpha 4 like 1)
- Ifna5 (interferon, alpha 5)
- Ifne (interferon, epsilon)
- Ifnk (interferon kappa)
- LOC120103158 (interferon alpha-12-like)
- LOC120103159 (interferon alpha-12-like)
- Oas1b (2-5 oligoadenylate synthetase 1B)
- Oas1d (2'-5' oligoadenylate synthetase 1D)
- Oas1h (2 ' -5 ' oligoadenylate synthetase 1H)
- Oas1i (2 ' -5 ' oligoadenylate synthetase 1I)
- Oas3 (2'-5'-oligoadenylate synthetase 3)
- Oasl (2'-5'-oligoadenylate synthetase-like)
- Oasl2 (2'-5' oligoadenylate synthetase-like 2)

Genes annotated directly: involved in, ISO (6):
- Cr2 (complement C3d receptor 2)
- Hdac4 (histone deacetylase 4)
- Ifi27 (interferon, alpha-inducible protein 27)
- Irf3 (interferon regulatory factor 3)
- Irf7 (interferon regulatory factor 7)
- Tyk2 (tyrosine kinase 2)

Genes annotated directly: involved in, IEA; ISO (5):
Stat2 Sin3a Myd88 Jak1 Irak1

GO term: type I interferon-mediated signaling pathway
The series of molecular signals initiated by type I interferon binding to its receptor on the surface of a target cell, and ending with the regulation of a downstream cellular process, e.g. transcription. Type I interferons include the interferon-alpha, beta, delta, episilon, zeta, kappa, tau, and omega gene families.
Identifier: GO:0060337
Synonyms: type I interferon signaling pathway; type I interferon-activated signaling pathway
Parent terms: is a interferon-mediated signaling pathway; part of cellular response to type I interferon
